# O-glycan processing, core 1 (GO:0016267)

Organism: Caenorhabditis elegans
Source: WormEnrichr library Coexpression Predicted GO Biological Process 2018
Set type: genes predicted for the term from their co-expression with genes already linked to it

Genes (165):
pfut-1, ceh-31, bed-3, hlh-15, dhhc-11, asd-2, glct-3, bre-1, ptb-1, nstp-9, srh-67, C47F8.5, C56G2.4, aqp-4, sgn-1, acr-14, aptf-1, bus-2, lin-11, nphp-1, mls-1, F11E6.8, tmem-218, lgc-34, bbs-2,
ift-20, lin-44, ast-1, osm-5, rrc-1, che-13, che-2, T01D1.4, bus-17, lgc-27, acr-10, mks-3, inpp-1, ifta-2, gpa-17, sfrp-1, twf-2, calf-1, bus-18, Y71F9AR.2, W04G5.5, unc-86, jkk-1, lpr-1, T06C12.12,
dyf-1, vab-3, F36H9.5, ZK792.7, arl-3, unc-6, C47F8.3, nhr-258, ptr-1, W03F9.4, hlh-13, lgc-44, sup-9, mab-9, dyf-18, xbx-1, F14B6.4, inx-19, agmo-1, T06A4.1, unc-3, ceh-28, nhx-9, ift-74, osm-12,
daf-6, sym-2, bbs-1, tbx-2, Y18H1A.9, W03G11.3, B0205.4, acr-11, cav-2, W09D10.5, nhx-5, aexr-2, C26C6.9, nmgp-1, clhm-1, glr-8, ceh-34, ces-1, plpp-1.2, lgc-28, jbts-14, ric-19, osm-6, ehn-3, K07C11.10,
phy-4, lgc-20, srh-244, tba-6, acr-7, bbs-8, Y38C1AB.1, unc-115, F11A10.6, srh-303, glf-1, pst-2, dyf-6, mps-2, nas-6, mks-2, ets-5, his-41, ptr-4, dct-14, lpr-6, cope-1, wrt-1, lev-1, lpr-4,
abch-1, srh-187, lim-7, mboa-1, dma-1, bro-1, unc-98, erd-2.1, mksr-2, galt-1, wrt-8, bus-8, T09E11.10, C14B9.3, bus-22, eat-2, daf-10, R09D1.13, T15D6.5, cka-2, tmem-231, uig-1, lagr-1, cdf-2, F48F7.3,
unc-42, C30A5.10, fax-1, tap-1, T09F5.1, exc-7, mksr-1, vps-25, F26E4.3, atf-4, mig-17, ncap-1, col-105, hlh-6, ceh-22
